Transcription factor: ZNF835 (zinc finger protein 835)
Species: Homo sapiens
Database: ChEA3 tissue library, lung
Content: genes co-expressed with the factor in samples of this tissue

Co-expressed genes (300):
TSPAN10, DACT3, ANKRD30B, ST8SIA1, DDX25, SLC24A4, GTF2IRD2, CCL16, GPR137C, MRPS17P1, ZFR2, SLC28A2, WDR31, RP11-229P13.2, ADGRD2, ZNF556, ICA1L, EFCAB12, ANKRD62, DNAL1, DDX19A, DBP, TCF23, MARCKSL1P2, FKRP,
NUGGC, ZNF500, ZNF781, TMEM120B, SEC22A, NPHP1, ARGFXP1, S1PR3, C5orf63, NOX5, E2F3P2, RTCA, SIAE, C3orf70, RP11-566K19.12, PGPEP1, RP11-551L14.4, SHF, CHAF1B, OR51E2, TTI2, ZSCAN5A, SLC1A6, KIN, SPIB,
ZNF383, ZNF3, ZNF674, ISCA1, ARGFX, PTCH2, FBXO48, ZNF382, AC098614.2, H4C1, PSPN, ZNF277, AMT, H4C9, TAF8, PCDHGB8P, NPFFR1, SCLY, VPS50, HEMK1, LASP1NB, C5AR2, AKIP1, OR7D2, TCF7L1,
OSBPL10, GSTO2, H4C11, TUBD1, CTC1, H2BC3, ZNF284, H3C12, TCEANC2, PLCD4, NKAP, PEX26, SLC25A45, KCNMB4, RP11-333E13.4, ZNF638, LRRC2, H2AC7, SRARP, ATP5PD, H4C2, C20orf144, H3P4, AP1M1, TMEM266,
PLEKHJ1, DAND5, SLC15A1, KIF6, AC007040.11, CTD-2369P2.10, SLC16A10, AL354828.1, MIGA1, MICA, PPIAL4G, ZNF665, SLC5A5, RP11-570L14.1, BLTP3A, NANOG, RPLP0P2, CDC5L, RASGRP3, ZBTB25, FEM1A, H2AC12, ZNF557, OPRK1, TMEM130,
ZNF8, XYLT2, GNPTAB, CNGB1, LGR6, NPAP1P3, ODAPH, ZNF90P3, CTC-281F24.3, OAZ3, AC111200.2, NDUFS7, SATB2, VTI1A, MOBP, SPMIP5, MAPK9, SERAC1, SPAG7, PGBD4, SLC51A, DAGLB, ZNF321P, USE1, CNR2,
AZU1, KIAA0586, ZNF285, A1BG, H4C13, LGI1, CRX, HLCS, ZNF667, ZNF396, MROH8, ALG14, YIPF4, HAMP, YEATS2, TLCD2, ZNF19, TEDDM1, GCM1, FUT2, ANKS4B, BRIX1, TRMT9B, GREB1, YWHAQP5,
ZNF844, VENTX, PLA2G4D, TCEANC, LYRM7, ADPRHL1, DRC8, MYH7B, MAPK12, CEP43, ZNF527, U91328.2, KY, ZNF200, KCNJ14, CCDC24, TRUB2, MMS22L, CRACR2A, RP11-231P20.6, HRG, CFAP92, ZNF66, GABPB2, MITD1,
CPEB1, CFAP97D1, H3C13, CATSPERG, H2BC11, PCDHGB6, DPP9, ARSG, CFAP107, CCNDBP1, TRIM73, RP13-198D9.4, PKD1L2, HES7, ZSWIM1, PINLYP, CA5A, LILRA5, PAAF1, ZBTB8B, KIR3DX1, PRR19, TMEM107, PLEKHD1, ZNF891,
H3C15, H3C14, C2orf81, IGHVII-30-43, ZNF623, EFCAB11, CREG2, CELF5, HINFP, CPT2, AGXT, HMOX2, WNT9B, EPHA3, RPL7L1, RND2, RP11-386I23.1, RAD51D, WDR97, RP11-307A17.2, ZNF506, KCNMB1, ZNF793, DPF2, ZNF234,
DMC1, GGA1, RP1-62D2.4, WDFY2, DNAI4, CICP27, CACNG8, STRC, RP11-382D8.5, PRKN, GPALPP1, SCAND2P, YWHAEP7, PDE6A, EHMT1, SLC13A5, SLC36A2, GUSBP3, CSF2RA, SFXN2, MPLKIP, ZNF483, MAS1, XPNPEP3, ABCC13,
FAM110D, NDRG3, RHD, NMNAT1, OPRD1, DISP2, SLC4A8, ZNF850, ZNF568, RNFT2, RPS6KA5, EXOSC6, ZNF333, INPP5B, H2AC15, SLC24A2, RP11-628J14.1, WBP2NL, CHEK2, TRIM72, MIMS1, ZNF286B, MYO15A, ING1, ZKSCAN3
